Organism: Homo sapiens
Source: ChEA3 tissue library, retina
Content: genes co-expressed with the factor in samples of this tissue

Co-expressed genes (300):
ZNF528, DPY19L3, WSB1, CARD8, ZNF711, ZNF397, ZNF551, YPEL1, GOLGA6L9, RAB11FIP1P1, RRN3P1, ZNF117, ASXL3, ZNF776, ZMAT1, ZNF738, NEXMIF, ZIK1, TTC3, MBTD1, ZNF417, ARK2C, ARMCX4, PAXBP1, VASH2,
CECR2, KIAA0408, SENP7, ZNF781, ZIC3, ZNF559, UBXN7, RP5-981L23.2, PCDH19, RPAIN, POGZ, ZNF558, ZNF334, NCBP3, RNPC3, FNBP1L, TIA1, DMTF1, MYEF2, MARCHF6, TTLL9, ZNF532, HNRNPA3, SESTD1, MSI2,
DDX17, DACH2, PNISR, MSL1, NREP, ADAMTS18, GRIA2, LUC7L3, ZNF708, ZNF84, SMIM17, CCP110, NSD3, DAAM1, NUDT11, MED28, RP11-266L9.6, OGA, KLHL7, PTPRD, TMTC2, ERV3-1, HNRNPDL, CD24, DNMT3B,
CEP95, SLC25A36, ZNF605, GTF2IP1, DACH1, KIDINS220, SRSF11, RBM5, SLC4A8, CDH20, GTF2IP4, SEZ6L, TTC14, NKTR, MTCYBP21, ZNF606, RUFY2, TMEM121B, XPR1, SFPQ, BACH2, ZC2HC1A, RNF38, ZNF559-ZNF177, POLI,
SCML2P2, GABPB1, ZNF160, PARP6, NOVA2, SS18L1, CLK1, TRIM24, TCP11X2, TM2D3, NBPF12, ZNF83, NHLRC3, SEMA6A, SPIN3, KIF5C, PCDH11X, H3-3A, TMEM170A, UBXN2B, EIF4G2, DNAAF9, ZNF43, ZNF662, ZKSCAN2,
TP53BP1, RAB2B, ZNF737, C2CD5, PAK5, PDE7A, ARGLU1, DCX, MSANTD3-TMEFF1, ZNF550, RP11-242D8.2, INSM1, MEX3A, ZKSCAN1, PAFAH1B1, FAM227A, RIMKLB, MAPK8, VANGL2, FAM13B, RBM25, GNG2, PGM2L1, ZNF841, ZNF587,
ZNF682, FAM76B, MTND6P21, TNKS, HNRNPH1, ZKSCAN8, WDR19, ZCCHC18, ULK2, ZNF594, ZSCAN29, CBFA2T2, ZNF382, TRIM71, L3MBTL1, SLC7A3, LUC7L, PLEKHA1, C14orf39, ZNF260, UBE2Q2P2, PTPRO, ONECUT2, OSGEP, MTMR4,
SULT1C4, TMEM169, CNOT6, SMARCE1, TRIM52, RP3-389A20.5, CCDC14, PAX6, IPO5P1, NCAM1, FRRS1L, ZNF610, TRMT13, GPR173, MAGEE2, FAM117B, ZNF789, C21orf91, HECTD2, ZNF491, LRRC37B, PTPRZ1, CBLN2, ZNF300, RBM41,
CCDC88A, CNR1, BNIP3P9, SUPT20H, CCDC39, GPM6A, CREBZF, SEPTIN3, NINL, ZNF846, NCAN, STX16-NPEPL1, SMAD4, ANKRD10, STMN1, SREK1, ZNF266, ZFP30, ZNF134, KMT5B, LRRC28, SLC25A27, DHX36, THOC1, RFX7,
NWD2, INTS6L, ZNF135, SCUBE3, ZNF224, CELF2, NXF2B, IREB2, HUNK, TMTC4, GTF2I, UPF3A, RP11-437B10.1, TUBE1, ATAT1, CTPS2, FBXO11, PEG3, LRRTM2, WASF1, PHF10, ZNF529, NR2C2, NHS, CCNT2,
ZNF521, WDR48, RBMX, ZFP90, ANAPC4, RNF144A, ADGRL2, SH3YL1, SECISBP2, SEMA6D, PAK3, MOB3B, ZNF69, PGAP1, SON, CXXC4, HNRNPA2B1, ARPIN, ZSWIM5, ZC3H13, NR2C1, TSTD2, SETD5, PHC1, ZNF833P,
WASH5P, ZSCAN9, DCC, CASD1, KLHL14, RP11-835E18.4, ZNF337, PCDHB15, ZNF627, EPC1, STAG3, ZNF22, SRRM4, RALGPS1, RBPJ, ZNF439, USP49, FNBP4, CHRNB4, RBM39, RTL5, RP11-182J1.14, ZNF253, CD200, ZNF140

Transcription factor: ZNF154 (zinc finger protein 154)
